Set: Horsepox virus HSPV177 (Immunoglobulin like)
Species: Homo sapiens
Database: Enrichr library Virus-Host PPI P-HIPSTer 2020
Set type: human proteins that interact, or are predicted to interact, with a virus or viral protein
Resource: http://phipster.org/

Genes (538):
A8MT79, ADRB2, ALPK2, ALPK3, AMBP, AMHR2, AMY1A, AMY2A, AMY2B, APC, APOA4, APP, ARF6, ARHGEF11, ARHGEF4, ARRB1, ARRB2, ATM, ATP1B1, AZGP1, B2M, BACE1, BACE2, BAG3, BAG6,
BLM, BMPR1B, BRCA1, BSG, BTN3A2, BTNL10P, BTNL2, CA13, CA2, CA3, CACHD1, CACNA2D1, CACNA2D4, CADM2, CADM3, CALR, CCL13, CCL17, CCL2, CCL22, CCL24, CCL3, CCL3L1, CCL4, CCL4L1,
CCL5, CCL7, CCR1, CD101, CD1A, CD1B, CD1C, CD1D, CD200, CD200R1, CD200R1L, CD226, CD244, CD274, CD28, CD300A, CD300LD, CD300LG, CD3E, CD4, CD40LG, CD7, CD79A, CD79B, CD80,
CD83, CD8A, CD8B, CDC42, CDK2, CEACAM1, CEACAM16, CEACAM18, CEACAM19, CEACAM21, CEACAM4, CELA1, CHAF1B, CHRNA4, CHRNA6, CHRNA7, CLCA4, CLCN5, CLMP, CMA1, COCH, COL12A1, COL14A1, COL21A1, COL22A1,
COL6A1, COL6A2, COL6A6, COL7A1, CRLF2, CRTAM, CSF1, CSF2RB, CSNK2A1, CTLA4, CTNNB1, CTRC, CTSG, CUL1, CUL3, CUL4B, DCBLD2, DDR1, DDR2, DIAPH1, DIRAS3, DNAJC27, DPP4, DTL, EDIL3,
EGFR, ELAVL1, EP300, EPHA1, EPHA3, EPHA5, EPHA7, EPOR, ERBB2, ERBB3, ERBB4, ESAM, ESR1, EVL, EZR, F10, F3, F5, F9, FAS, FASLG, FBXW11, FCAMR, FCGRT, FCMR,
FGFR1, FGFR2, FGFR4, FLNA, FLT1, FLT4, FMNL1, FN1, FSHR, GABRA1, GABRA4, GABRE, GABRG1, GABRG3, GABRP, GABRQ, GABRR1, GABRR3, GLRA1, GLRA3, GLRA4, GLRB, GNAL, GNB1, GNB2,
GPA33, GRB2, GSK3B, GTF2H2, HAPLN1, HAPLN2, HAVCR1, HEPACAM, HFE, HGF, HGFAC, HHLA2, HLA-A, HLA-B, HLA-C, HLA-DMA, HLA-DPA1, HLA-DQB2, HLA-DRA, HLA-DRB1, HLA-DRB3, HLA-DRB4, HLA-E, HLA-F, HLA-G,
HLA-H, HMCN2, HMGB1, HRAS, HSP90AA1, HSPA4, HSPA5, HSPA9, HTR3A, HTR3E, HTRA2, ICAM1, ICAM2, ICAM3, ICAM5, ICOS, ICOSLG, IGBP1, IGF1R, IGFBP7, IGSF11, IGSF3, IGSF5, IGSF6, IGSF8,
IGSF9, IL17A, IL18BP, IL1B, IL1R2, IL1RAPL1, IL2RA, IL2RG, IL34, IL40, IL7R, ILDR1, INSR, INSRR, INTS6L, IQUB, ISG15, ITGA10, ITGA2, ITGA2B, ITGA4, ITGAD, ITGAE, ITGAL, ITGAM,
ITGB1, ITGB3, ITGB4, ITGB5, ITGB6, ITGB7, ITIH2, ITIH3, ITIH4, IZUMO1, JAM2, JAM3, JAML, KALRN, KAZALD1, KDR, KIR2DL1, KIR2DL2, KIR2DS2, KIR3DL1, KIR3DL2, KIR3DP1, KIR3DS1, KIT, KLK3,
KLK5, KRAS, LAIR2, LEPR, LILRB1, LILRB2, LILRB4, LILRB5, LMO2, LRP2, LRRK1, LSAMP, LTA, LY6G6F, LYZ, LYZL1, LYZL2, LYZL4, MAG, MAP4, MATN1, MATN3, MATN4, MDM2, MDM4,
MET, MEX3C, MFGE8, MGMT, MICA, MOG, MPZ, MPZL1, MPZL2, MPZL3, MSN, MST1L, MUSK, MXRA8, MYBPC2, MYBPHL, NCOR2, NCR2, NECTIN1, NECTIN2, NECTIN4, NEDD8, NFAM1, NPM1, NRAS,
NRG2, NRP2, NTRK2, OR5AS1, OR6C75, OR6S1, OR8H3, PALLD, PAN2, PDCD1, PDE4D, PDGFRB, PDGFRL, PFAS, PGF, PIK3R1, PIK3R3, PILRB, PLAT, PLAU, PLAUR, PLS3, PRKAA1, PRNP, PRPF40A,
PRSS1, PRSS2, PRSS3, PRSS3P2, PRSS45P, PSG11, PSG2, PSG4, PSG5, PSG6, PSG8, PSG9, PSMD4, PTCRA, PTPRC, PTPRF, PTPRG, PTPRJ, Q6P2N6, RAB10, RAB13, RAB18, RAB19, RAB26, RAB33A,
RAB34, RAB44, RAB5A, RAB5C, RAB6B, RAB7A, RAB9B, RABL2B, RAD23B, RAET1E, RAET1G, RAET1L, RALA, RAP1A, RAP1B, RAP2A, RAPH1, RASD1, RASL12, RBP4, REM2, RHOA, RHOH, RIT2, RNF31,
ROR2, ROS1, RPL13, RPS27A, RRAS2, RXFP2, SCN2B, SCN3B, SCN4B, SFN, SIGLEC15, SIGLEC6, SIGLEC8, SIGLECL1, SIRPA, SIRPB1, SIRPB2, SIRPD, SIRPG, SIRT1, SLAMF6, SLAMF7, SLAMF8, SLC7A13, SMAD3,
SMN1, SPACA3, SPACA5, SPINT3, SPTAN1, SPTBN1, SQSTM1, SRC, SRPK2, ST14, STAM, STAT1, STAT3, STAT5A, STAT5B, STK32A, STMN4, STRAP, STRN4, SUMO1, SUMO2, TAPBPL, TARM1, TARS1, TBL1XR1,
TCAP, TDRD6, TGFBR1, THY1, TIMD4, TLR3, TMIGD1, TMPRSS11A, TMPRSS11B, TMPRSS11D, TMPRSS11E, TMPRSS11F, TMPRSS15, TNF, TNFRSF10B, TNFRSF1A, TNNI1, TP53, TRA, TRB, TRBC1, TRBC2, TRBV12-3, TRDC, TREM1,
TREM2, TREML2, TREML4, TRGC1, TRGC2, TRGV3, TRIB3, TRIM21, TRIM28, TSHR, TTN, UBA52, UBB, UBC, UBD, UBFD1, UBQLN1, UBQLN2, UBQLN3, UBQLN4, UBTD2, UHRF1, ULBP2, ULBP3, UNC5A,
UQCRFS1, VARS1, VCAM1, VCP, VCPIP1, VEGFA, VEGFB, VEGFC, VEGFD, VIT, VPREB3, VSIG1, VSIG10, VSIG2, VSIG8, VSTM1, VSTM2B, VSTM2L, VSTM4, VSTM5, VWA1, VWA2, VWA3A, VWA3B, VWA5A,
VWA5B1, VWA5B2, VWF, WASF1, WFDC8, YLPM1, YWHAB, YWHAE, YWHAG, YWHAH, YWHAQ, YWHAZ, ZFAND4
